Organism: Drosophila melanogaster
Source: Alliance of Genome Resources disease annotations
Evidence codes: IEA electronic annotation

Associated genes (25):
- ND-SGDH (NADH dehydrogenase (ubiquinone) SGDH subunit): marker via orthology, IEA based on Ndufb5 (Rno)
- gskt (gasket): marker via orthology, IEA based on Gsk3b (Rno)
- Spn27A (Serpin 27A): marker via orthology, IEA based on SERPING1 (Hsa), Serping1 (Rno)
- org-1 (optomotor-blind-related-gene-1): marker via orthology, IEA based on Tbx1 (Rno)
- sgg (shaggy): marker via orthology, IEA based on Gsk3b (Rno)
- Pten (Phosphatase and tensin homolog): marker via orthology, IEA based on PTEN (Hsa), Pten (Rno)
- SdhBL (Succinate dehydrogenase, subunit B (iron-sulfur)-like): marker via orthology, IEA based on Sdhb (Rno)
- SdhB (Succinate dehydrogenase, subunit B (iron-sulfur)): marker via orthology, IEA based on Sdhb (Rno)
- Rho1 (Rho1): marker via orthology, IEA based on Rhoa (Rno)
- sl (small wing): marker via orthology, IEA based on Plcg1 (Rno)
- zfh1 (Zn finger homeodomain 1): marker via orthology, IEA based on Zeb1 (Rno)
- kay (kayak): marker via orthology, IEA based on Fos (Rno)
- RhoGAP92B (Rho GTPase activating protein at 92B): marker via orthology, IEA based on Arhgap17 (Rno)
- ref(2)P (refractory to sigma P): marker via orthology, IEA based on Sqstm1 (Rno)
- Decay (Death executioner caspase related to Apopain/Yama): marker via orthology, IEA based on Casp3 (Rno)
- CG4025 (uncharacterized protein): implicated via orthology, IEA based on DRAM1 (Hsa) | marker via orthology, IEA based on Dram1 (Rno)
- Drice (Death related ICE-like caspase): marker via orthology, IEA based on Casp3 (Rno)
- pnr (pannier): implicated via orthology, IEA based on GATA5 (Hsa)
- mt:CoII (mitochondrial Cytochrome c oxidase subunit II): marker via orthology, IEA based on Mt-co2 (Rno)
- Dcp-1 (Death caspase-1): marker via orthology, IEA based on Casp3 (Rno), Casp7 (Rno)
- Ric (Ras-related protein interacting with calmodulin): marker via orthology, IEA based on Rit2 (Rno)
- stg1 (stargazin-like protein): marker via orthology, IEA based on CACNG4 (Hsa)
- Hr3 (Hormone receptor 3): marker via orthology, IEA based on RORA (Hsa)
- key (kenny): marker via orthology, IEA based on Ikbkg (Rno)
- Gpxl (Glutathione peroxidase-like): marker via orthology, IEA based on GPX3 (Hsa)

Disease: acute myocardial infarction
Identifier: DOID:9408
Parent terms: is a myocardial infarction
